Structure: chordo neural hinge
Species: Danio rerio
Database: Alliance of Genome Resources curated wild-type expression
Description: Portion of tissue that is posterior to the developing notochord during tail bud extension.
Identifier: ZFA:0001082
Parent terms: is a anatomical entity; is a portion of tissue; part of tail bud
Aspect: zebrafish anatomy

Genes expressed here (51):
- col15a1a (collagen, type XV, alpha 1a): (Pharyngula:Prim-5, RNA in situ) PMID:18281032
- fxyd3 (FXYD domain containing ion transport regulator 3): (Segmentation:14-19 somites, RNA in situ)
- pgd (phosphogluconate dehydrogenase): (Segmentation:14-19 somites, RNA in situ)
- mrps11 (mitochondrial ribosomal protein S11): (Segmentation:26+ somites, RNA in situ); (Segmentation:20-25 somites, RNA in situ); 2 more
- cyp1a (cytochrome P450, family 1, subfamily A): (Segmentation:14-19 somites, RNA in situ)
- ankrd50l (ankyrin repeat domain 50-like): (Segmentation:14-19 somites, RNA in situ)
- dapp1 (dual adaptor of phosphotyrosine and 3-phosphoinositides): (Segmentation:14-19 somites, RNA in situ)
- shha (sonic hedgehog signaling molecule a): (Segmentation:20-25 somites, RNA in situ) PMID:10331981; (Segmentation:26+ somites, RNA in situ) PMID:31527654; 2 more
- irx1b (iroquois homeobox 1b): (Segmentation:14-19 somites, RNA in situ) PMID:16217788
- mkxb (mohawk homeobox b): (Pharyngula:Prim-5, RNA in situ)
- foxa1 (forkhead box A1): (Segmentation:14-19 somites, RNA in situ); (Segmentation:20-25 somites, RNA in situ); 2 more
- bokb (BCL2 family apoptosis regulator BOK b): (Segmentation:14-19 somites, RNA in situ)
- calua (calumenin a): (Pharyngula:Prim-5, RNA in situ); (Segmentation:20-25 somites, RNA in situ); 2 more
- noto (notochord homeobox): (Segmentation:14-19 somites, RNA in situ) PMID:10331981; (Segmentation:20-25 somites, RNA in situ) PMID:10331981
- foxa2 (forkhead box A2): (Segmentation:14-19 somites, RNA in situ) PMID:38533088
- pde10a (phosphodiesterase 10A): (Segmentation:14-19 somites, RNA in situ); (Segmentation:26+ somites, RNA in situ); 2 more
- emilin3b (elastin microfibril interfacer 3b): (Pharyngula:Prim-5, RNA in situ) PMID:18095348
- fat1a (FAT atypical cadherin 1a): (Segmentation:10-13 somites, RNA in situ) PMID:15749076
- dnaaf11 (dynein axonemal assembly factor 11): (Pharyngula:Prim-5, RNA in situ) PMID:19395640
- dnajb11 (DnaJ heat shock protein family (Hsp40) member B11): (Segmentation:14-19 somites, RNA in situ)
- optc (opticin): (Pharyngula:Prim-5, RNA in situ); (Segmentation:26+ somites, RNA in situ); 2 more
- plod3 (procollagen-lysine, 2-oxoglutarate 5-dioxygenase 3): (Pharyngula:Prim-5, RNA in situ); (Segmentation:20-25 somites, RNA in situ); 1 more
- mbnl2 (muscleblind-like splicing regulator 2): (Pharyngula:Prim-5, RNA in situ)
- crabp2a (cellular retinoic acid binding protein 2, a): (Pharyngula:Prim-5, RNA in situ) PMID:15661643; (Segmentation:14-19 somites, RNA in situ) PMID:15661643; 1 more
- angptl7 (angiopoietin like 7): (Pharyngula:Prim-5, RNA in situ); (Segmentation:26+ somites, RNA in situ); 1 more
- fndc3a (fibronectin type III domain containing 3A): (Pharyngula:Prim-5, RNA in situ) PMID:31527654; (Segmentation:14-19 somites, RNA in situ) PMID:31527654
- tbx2b (T-box transcription factor 2b): (Segmentation:20-25 somites, RNA in situ) PMID:10331981; (Segmentation:14-19 somites, RNA in situ) PMID:10331981
- dusp4 (dual specificity phosphatase 4): (Segmentation:14-19 somites, RNA in situ); (Segmentation:26+ somites, RNA in situ); 2 more
- dkk1b (dickkopf WNT signaling pathway inhibitor 1b): (Pharyngula:Prim-5, RNA in situ) PMID:21889616
- ntd5 (ntl-dependent gene 5): (Segmentation:20-25 somites, RNA in situ); (Segmentation:14-19 somites, RNA in situ); 2 more
- rcn1 (reticulocalbin 1, EF-hand calcium binding domain): (Segmentation:26+ somites, RNA in situ); (Segmentation:20-25 somites, RNA in situ); 1 more
- bcam (basal cell adhesion molecule (Lutheran blood group)): (Segmentation:14-19 somites, RNA in situ)
- dnaaf1 (dynein axonemal assembly factor 1): (Pharyngula:Prim-5, RNA in situ) PMID:18178183
- mapta (microtubule-associated protein tau a): (Pharyngula:Prim-5, RNA in situ) PMID:19584432
- sgsm3 (small G protein signaling modulator 3): (Segmentation:14-19 somites, RNA in situ)
- pax5 (paired box 5): (Pharyngula:Prim-5, RNA in situ) PMID:9671580
- irx1a (iroquois homeobox 1a): (Segmentation:14-19 somites, RNA in situ) PMID:16217788
- twist2 (twist2): (Pharyngula:Prim-5, RNA in situ); (Segmentation:20-25 somites, RNA in situ); 2 more
- fbln2 (fibulin 2): (Segmentation:14-19 somites, RNA in situ); (Pharyngula:Prim-5, RNA in situ); 2 more
- emilin3a (elastin microfibril interfacer 3a): (Pharyngula:Prim-5, RNA in situ) PMID:18095348; (Segmentation:14-19 somites, RNA in situ) PMID:18095348; 2 more
- fgf4 (fibroblast growth factor 4): (Segmentation:14-19 somites, RNA in situ); (Segmentation:20-25 somites, RNA in situ); 2 more
- tbxta (T-box transcription factor Ta): (Pharyngula:Prim-5, RNA in situ) PMID:18948415; (Segmentation:20-25 somites, immunohistochemistry) PMID:10331981; 1 more
- si:busm1-57f23.1 (si:busm1-57f23.1): (Segmentation:14-19 somites, RNA in situ)
- sall1a (spalt-like transcription factor 1a): (Segmentation:14-19 somites, RNA in situ)
- xbp1 (X-box binding protein 1): (Pharyngula:Prim-5, RNA in situ); (Segmentation:26+ somites, RNA in situ); 2 more
- cebpd (CCAAT enhancer binding protein delta): (Segmentation:14-19 somites, RNA in situ)
- irx3a (iroquois homeobox 3a): (Pharyngula:Prim-5, RNA in situ); (Segmentation:26+ somites, RNA in situ); 3 more
- fn1a (fibronectin 1a): (Pharyngula:Prim-5, RNA in situ); (Segmentation:20-25 somites, RNA in situ); 1 more
- irf4b (interferon regulatory factor 4b): (Pharyngula:Prim-5, RNA in situ); (Segmentation:26+ somites, RNA in situ); 1 more
- pdgfaa (platelet-derived growth factor alpha polypeptide a): (Pharyngula:Prim-5, RNA in situ) PMID:18193022
- dmd (dystrophin): (Segmentation:10-13 somites, RNA in situ) PMID:18042440; (Segmentation:14-19 somites, RNA in situ)
